GO term: aggresome assembly
Species: Rattus norvegicus
Database: Gene Ontology annotations
Description: The aggregation, arrangement and bonding together of a set of components to form an aggresome; requires the microtubule cytoskeleton and dynein.
Identifier: GO:0070842
Parent terms: is a inclusion body assembly
Aspect: biological process
Evidence codes: IEA electronic annotation; IMP mutant phenotype; ISO sequence orthology; ISS sequence or structural similarity

Genes annotated directly (7):
- Trim37 (tripartite motif-containing 37): involved in, ISO
- Vcp (valosin-containing protein): acts upstream of or within, ISO
- Ubd (ubiquitin like modifier D): involved in, ISS; ISO
- Hdac6 (histone deacetylase 6): acts upstream of or within, ISO | involved in, ISO
- Pmp22 (peripheral myelin protein 22): acts upstream of or within, ISO
- Prkn (parkin RBR E3 ubiquitin protein ligase): involved in, ISS; IEA; ISO
- Dlgap1 (DLG associated protein 1): involved in, IMP PMID:15496675
